Organism: Homo sapiens
Source: Probes & Drugs

Targets (46):
- CDK5 (cyclin dependent kinase 5): cellular pActivity 7.0
- FGFR3 (fibroblast growth factor receptor 3): biochemical pActivity 8.5
- BTK (Bruton tyrosine kinase): biochemical pActivity 6.2
- FYN (FYN proto-oncogene, Src family tyrosine kinase): biochemical pActivity 8.33; cellular pActivity 7.04
- DYRK1B (dual specificity tyrosine phosphorylation regulated kinase 1B): cellular pActivity 5.92
- LRRK2 (leucine rich repeat kinase 2): biochemical pActivity 8.0
- ROCK1 (Rho associated coiled-coil containing protein kinase 1): biochemical pActivity 6.3
- CDK5R1 (cyclin dependent kinase 5 regulatory subunit 1): cellular pActivity 7.0
- ABL1 (ABL proto-oncogene 1, non-receptor tyrosine kinase): biochemical pActivity 8.0
- JAK2 (Janus kinase 2): biochemical pActivity 8.7
- RET (ret proto-oncogene): biochemical pActivity 8.1
- CSF1R (colony stimulating factor 1 receptor): biochemical pActivity 7.4
- DYRK3 (dual specificity tyrosine phosphorylation regulated kinase 3): cellular pActivity 5.37
- CLK1 (CDC like kinase 1): biochemical pActivity 7.99; cellular pActivity 7.18
- CLK2 (CDC like kinase 2): cellular pActivity 7.08
- ALK (ALK receptor tyrosine kinase): biochemical pActivity 7.2
- MAP4K4 (mitogen-activated protein kinase kinase kinase kinase 4): biochemical pActivity 7.1
- MAP4K5 (mitogen-activated protein kinase kinase kinase kinase 5): biochemical pActivity 7.0
- MINK1 (misshapen like kinase 1): biochemical pActivity 6.8
- LCK (LCK proto-oncogene, Src family tyrosine kinase): biochemical pActivity 6.6
- CSNK1E (casein kinase 1 epsilon): cellular pActivity 5.08
- ACVR1 (activin A receptor type 1): biochemical pActivity 6.8
- SYK (spleen associated tyrosine kinase): biochemical pActivity 7.9
- PRKACA (protein kinase cAMP-activated catalytic subunit alpha): biochemical pActivity 7.2
- TYRO3 (TYRO3 protein tyrosine kinase): biochemical pActivity 6.2
- PAK4 (p21 (RAC1) activated kinase 4): biochemical pActivity 7.3
- DYRK2 (dual specificity tyrosine phosphorylation regulated kinase 2): cellular pActivity 5.33
- TAOK1 (TAO kinase 1): biochemical pActivity 6.9
- KDR (kinase insert domain receptor): biochemical pActivity 7.5
- CLK3 (CDC like kinase 3): cellular pActivity 5.72
- GSK3B (glycogen synthase kinase 3 beta): biochemical pActivity 8.38; cellular pActivity 7.74
- IGF1R (insulin like growth factor 1 receptor): biochemical pActivity 7.1
- PTK2 (protein tyrosine kinase 2): biochemical pActivity 8.3
- RPS6KA3 (ribosomal protein S6 kinase A3): biochemical pActivity 7.0
- FGFR1 (fibroblast growth factor receptor 1): biochemical pActivity 8.3
- PKN2 (protein kinase N2): biochemical pActivity 7.2
- MET (MET proto-oncogene, receptor tyrosine kinase): biochemical pActivity 6.1
- CLK4 (CDC like kinase 4): biochemical pActivity 8.4; cellular pActivity 7.29
- STK3 (serine/threonine kinase 3): biochemical pActivity 8.8
- MAP4K2 (mitogen-activated protein kinase kinase kinase kinase 2): biochemical pActivity 7.2
- ROS1 (ROS proto-oncogene 1, receptor tyrosine kinase): biochemical pActivity 9.0
- PRKAA1 (protein kinase AMP-activated catalytic subunit alpha 1): biochemical pActivity 8.4
- DYRK1A (dual specificity tyrosine phosphorylation regulated kinase 1A): biochemical pActivity 6.04; cellular pActivity 5.21
- PRKD3 (protein kinase D3): biochemical pActivity 6.7
- AURKB (aurora kinase B): biochemical pActivity 6.9
- FLT1 (fms related receptor tyrosine kinase 1): biochemical pActivity 7.5

Compound: ARN25068
